Gene list: TG(18:3(9Z,12Z,15Z)/o-18:0/22:6(4Z,7Z,10Z,13Z,16Z,19Z))
Species: Homo sapiens
Database: Harmonizome dataset HMDB Metabolites of Enzymes
Link: http://www.hmdb.ca/metabolites/HMDB55356
Set type: metabolite
Association: protein-metabolite associations by manual literature curation
Measurement: association by literature curation

Genes (34):
- APOA1 (apolipoprotein A1)
- APOA4 (apolipoprotein A4)
- APOA5 (apolipoprotein A5)
- APOB (apolipoprotein B)
- APOC3 (apolipoprotein C3)
- APOE (apolipoprotein E)
- CD36 (CD36 molecule (CD36 blood group))
- CEL (carboxyl ester lipase)
- CES1 (carboxylesterase 1)
- CETP (cholesteryl ester transfer protein)
- CPT1A (carnitine palmitoyltransferase 1A)
- CPT1B (carnitine palmitoyltransferase 1B)
- CPT2 (carnitine palmitoyltransferase 2)
- DGAT1 (diacylglycerol O-acyltransferase 1)
- DGAT2 (diacylglycerol O-acyltransferase 2)
- LIPA (lipase A, lysosomal acid type)
- LIPC (lipase C, hepatic type)
- LIPE (lipase E, hormone sensitive type)
- LIPF (lipase F, gastric type)
- LIPG (lipase G, endothelial type)
- LPL (lipoprotein lipase)
- MGLL (monoglyceride lipase)
- MOGAT1 (monoacylglycerol O-acyltransferase 1)
- MOGAT2 (monoacylglycerol O-acyltransferase 2)
- MOGAT3 (monoacylglycerol O-acyltransferase 3)
- MTTP (microsomal triglyceride transfer protein)
- P4HB (prolyl 4-hydroxylase subunit beta)
- PLB1 (phospholipase B1)
- PNLIP (pancreatic lipase)
- PNLIPRP1 (pancreatic lipase related protein 1)
- PNLIPRP2 (pancreatic lipase related protein 2 (gene/pseudogene))
- PNPLA3 (patatin like domain 3, 1-acylglycerol-3-phosphate O-acyltransferase)
- PNPLA4 (patatin like domain 4, phospholipase and triacylglycerol lipase)
- SLC27A1 (solute carrier family 27 member 1)
